IPO7
Homo sapiens, Enrichr library BioPlex 2017

Set type: proteins that physically interact with the named protein or belong to its complex
Resource: http://bioplex.hms.harvard.edu/

Genes (14):
AURKAIP1, CD274, CHRM3, COMTD1, FZD10, HP1BP3, HTR2C, PACC1, PNKD, PTGER3, SIGLECL1, UXS1, VTI1B, ZBTB38
